Organism: Homo sapiens
Source: Harmonizome dataset GO Biological Process Annotations 2015
Set type: biological process

Genes (17):
- ADH5 (alcohol dehydrogenase 5 (class III), chi polypeptide)
- CLIP3 (CAP-Gly domain containing linker protein 3)
- GAPDH (glyceraldehyde-3-phosphate dehydrogenase)
- GOLGA7 (golgin A7)
- HMBS (hydroxymethylbilane synthase)
- MAP6D1 (MAP6 domain containing 1)
- MOCS3 (molybdenum cofactor synthesis 3)
- NOS1 (nitric oxide synthase 1)
- NOS2 (nitric oxide synthase 2)
- PARK7 (Parkinsonism associated deglycase)
- PRDX3 (peroxiredoxin 3)
- RAB3B (RAB3B, member RAS oncogene family)
- RAB3D (RAB3D, member RAS oncogene family)
- RAB6A (RAB6A, member RAS oncogene family)
- ZDHHC21 (zDHHC palmitoyltransferase 21)
- ZDHHC7 (zDHHC palmitoyltransferase 7)
- ZDHHC9 (zDHHC palmitoyltransferase 9)

Gene list: peptidyl-cysteine modification
The modification of peptidyl-cysteine. (Gene Ontology, GO_0018198)
Link: http://amigo.geneontology.org/amigo/term/GO:0018198
